MMRN1
Homo sapiens, Enrichr library BioPlex 2017

Set type: proteins that physically interact with the named protein or belong to its complex
Resource: http://bioplex.hms.harvard.edu/

Genes (12):
- IGSF8 (immunoglobulin superfamily member 8)
- SERPINB4 (serpin family B member 4)
- F5 (coagulation factor V)
- ECM1 (extracellular matrix protein 1)
- APOE (apolipoprotein E)
- CTSH (cathepsin H)
- RNASE7 (ribonuclease A family member 7)
- CST6 (cystatin E/M)
- CTSV (cathepsin V)
- KPRP (keratinocyte proline rich protein)
- CDSN (corneodesmosin)
- ACP3 (acid phosphatase 3)
